HST1 (histone deacetylase HST1)
Saccharomyces cerevisiae, TFLink, small- and large-scale evidence

Targets (422):
ACO2, ADA2, ADE16, ADK1, ADY4, AGP1, AIM25, AIM36, AMD2, AMN1, ANS1, APA1, ARA2, ARG80, ARO8, ASF1, ASI1, ASN1, ASN2, ATG23, ATG27, ATG31, ATO3, ATP1, BAP2,
BAR1, BAT2, BBP1, BDF2, BMH1, BNA1, BNA2, BRP1, BTN2, BUD20, BUD22, BUD31, BUR6, CAP1, CAR2, CCW12, CDA1, CDC26, CDC42, CHA4, CIT1, CLN1, CLN2, CLU1, CMP2,
CMR3, COA2, COG2, COG8, COQ6, COR1, CPA1, CRH1, CRR1, CTP1, CTS1, CUP9, CUS1, CWP2, CYK3, DAL1, DAL4, DFR1, DIA3, DIA4, DIF1, DIS3, DLD2, DNF2, DPH6,
DUR1, ECL1, ECM12, ECM13, ECM30, EDS1, EFB1, EFT1, EGT2, ELP3, EMG1, ENV9, ERG11, EST3, EXG1, FAR3, FAS1, FCF1, FKH1, FKS3, FLO9, FMP25, FPR4, FRE1, FRE4,
FRS2, FRT1, FUS2, FYV12, GAS2, GAT1, GAT2, GCR1, GID8, GIP1, GIS3, GIS4, GLD1, GLT1, GMC1, GND2, GPA2, GPD1, GPD2, GPH1, GUP2, HAP1, HCM1, HEK2, HEM25,
HER1, HHF1, HIS1, HIS5, HIT1, HMS1, HMS2, HOG1, HRI1, HSP82, HTA1, HTB1, HTZ1, HXT1, HXT3, HYM1, ICL1, IES1, IES5, IGD1, ILV2, IMD3, INP2, ISA1, ISC10,
ISU2, JIP3, KAP104, KCC4, KEX1, KNS1, LAC1, LAG2, LCB1, LCL1, LDB17, LIH1, LYS14, LYS20, MAD1, MAE1, MAM3, MAM33, MCM3, MDE1, MDJ2, MDM38, MDV1, MEP3, MET2,
MET6, MFM1, MHO1, MIC60, MIM1, MIP6, MIR1, MIS1, MIT1, MNN4, MNN5, MNT3, MRH1, MRM2, MRP13, MRPL10, MRPS16, MSB2, MSC6, MSH4, MSH5, MSO1, MSP1, MTC6, MTC7,
MUD1, MUS81, MYO1, MYO2, NAT2, NCA3, NDL1, NDT80, NHP6A, NKP1, NOC4, NOP12, NPR3, NPT1, NTE1, NUP100, NUP192, NVJ2, OAC1, OM14, OSH7, OSW1, PAU20, PCL2, PDR16,
PDS5, PEP5, PES4, PHO4, PLB2, PLB3, PMD1, PML39, POP2, POP3, PPH21, PPH22, PPN1, PPT1, PRC1, PRE2, PRE6, PRS4, PSH1, PTP3, PUB1, PUF3, PUF4, PUT1, RAD2,
RAD27, RAD7, RBA50, RCL1, REH1, RGI2, RIB1, RIM2, RKR1, RMI1, RNH203, RPA34, RPB10, RPB8, RPC17, RPL11A, RPL16B, RPL17B, RPL1A, RPL1B, RPL26B, RPL29, RPL33A, RPL33B, RPL36A,
RPL41A, RPL7A, RPN4, RPP2A, RPS15, RPS18A, RPS19A, RPS22A, RPS22B, RPS24A, RPS25A, RPS29A, RPS30B, RPS4A, RPT2, RRS1, RRT5, RSB1, RSM26, RSM27, SAM1, SAS5, SBA1, SCC4, SCS7,
SCW10, SEC16, SEC39, SEC59, SEC63, SEC72, SED1, SEH1, SER1, SES1, SFC1, SFG1, SGA1, SIM1, SKI2, SKN1, SKS1, SLO1, SLP1, SLS1, SLX5, SMK1, SML1, SNA2, SND3,
SNU13, SPO12, SPS4, SRL1, SSA1, SSM4, SSN8, SSP120, STE3, SUR1, SUR2, SVP26, SVS1, SWE1, SYO1, TAL1, TAT2, TCB1, TEC1, TEF1, TEN1, TFA1, TGL2, THI21, TIF34,
TIF4631, TIM13, TIM21, TIR1, TKL2, TOS4, TPO1, TRM12, TRS31, TSR4, TUB3, TY1A-A, TY1A-DR4, TY1A-DR5, TY1A-GR3, TY1A-JR1, TY1A-LR3, TY1A-ML1, TY1A-MR1, TY1A-MR2, TY1A-OR, TY1A-PL, TY1B-DR4, TY1B-DR5, TY1B-GR3,
TY1B-JR1, TY1B-LR3, TY1B-ML1, TY1B-MR1, TY1B-MR2, TY1B-OR, TY1B-PL, TY2A-DR1, TY2A-F, TY2B-DR1, TY2B-F, TY4A-J, TY5B, TYE7, UAF30, UBC8, UBP9, UGA3, UIP5, URA10, URA2, UTH1, UTP20, UTP22, UTP6,
UTR5, VHR1, VID24, VMA3, VMA5, VPH2, VPS53, VPS8, WSC2, XBP1, YAP6, YAR1, YEH1, YET3, YGK1, YHM2, YHP1, YKU70, YRF1-1, YRF1-6, YSW1, YVC1
